PMC7761504 F1
Homo sapiens, Enrichr library PFOCR Pathways 2023

Study: PMC7761504
Set type: genes read from a pathway figure of a published paper
Resource: https://pfocr.wikipathways.org/

Genes (10):
- JUN (Jun proto-oncogene, AP-1 transcription factor subunit)
- DKK1 (dickkopf Wnt signaling pathway inhibitor 1)
- VANGL2 (VANGL planar cell polarity protein 2)
- LRP6 (LDL receptor related protein 6)
- APC (APC regulator of Wnt signaling pathway)
- DAAM1 (dishevelled associated activator of morphogenesis 1)
- CDC42 (cell division cycle 42)
- RHOA (ras homolog family member A)
- RYK (receptor like tyrosine kinase)
- LRP5 (LDL receptor related protein 5)
